G protein-coupled receptor dimeric complex
Homo sapiens, Gene Ontology annotations

A protein complex that contains two G protein-coupled receptors.

Identifier: GO:0038037
Synonyms: G-protein coupled receptor dimer; G-protein coupled receptor dimeric complex; GPCR dimer
Parent terms: is a G protein-coupled receptor complex
Child terms with annotated genes: G protein-coupled receptor homodimeric complex (1); G protein-coupled receptor heterodimeric complex (3); G protein-coupled GABA receptor complex (2); adrenomedullin receptor complex (3)
Aspect: cellular component
Evidence codes: IDA direct assay; IEA electronic annotation; IPI physical interaction

Genes annotated directly (4):
- GABBR1 (gamma-aminobutyric acid type B receptor subunit 1): part of, IEA
- GRM1 (glutamate metabotropic receptor 1): part of, IDA PMID:24603153
- TAS1R2 (taste 1 receptor member 2): part of, IPI PMID:40555359
- TAS1R3 (taste 1 receptor member 3): part of, IPI PMID:40555359

Further genes annotated to more specific terms (5):
RAMP2, CALCRL, GABBR2, GPR156, RAMP3
